Disease: dilated cardiomyopathy 1O
Species: Xenopus tropicalis
Database: Alliance of Genome Resources disease annotations
Description: A dilated cardiomyopathy that has material basis in mutation in the ABCC9 gene on chromosome 12p12.1.
Identifier: DOID:0110451
Synonyms: CMD1O; dilated cardiomyopathy with ventricular tachycardia
Parent terms: is a monogenic disease; is a dilated cardiomyopathy
Evidence codes: IEA electronic annotation

Associated genes (1):
- abcc9 (ATP binding cassette subfamily C member 9): implicated via orthology, IEA based on ABCC9 (Hsa)
